GO term: mercury ion transport
Species: Gallus gallus
Database: Gene Ontology annotations
Description: The directed movement of mercury (Hg) ions into, out of or within a cell, or between cells, by means of some agent such as a transporter or pore.
Identifier: GO:0015694
Synonyms: mercury transport
Parent terms: is a transition metal ion transport; is a monoatomic cation transmembrane transport; part of detoxification of mercury ion
Aspect: biological process
Evidence codes: IEA electronic annotation

Genes annotated directly (1):
- SLC39A8 (solute carrier family 39 member 8): involved in, IEA
